Organism: Mus musculus
Source: CellMarker 2.0
Tissue: Lung
Condition: normal

Marker genes (18):
- Adamts2 (ADAM metallopeptidase with thrombospondin type 1 motif 2): single-cell sequencing (PMID 28886382)
- Aqp1 (aquaporin 1): single-cell sequencing (PMID 28886382)
- Cd34 (CD34 antigen): single-cell sequencing (PMID 28886382)
- Clec3b (C-type lectin domain family 3, member b): single-cell sequencing (PMID 28886382)
- Col1a1 (collagen, type I, alpha 1): single-cell sequencing (PMID 28886382)
- Col1a2 (collagen, type I, alpha 2): single-cell sequencing (PMID 28886382)
- Cygb (cytoglobin): single-cell sequencing (PMID 28886382)
- Dcn (decorin): single-cell sequencing (PMID 28886382)
- Fbln1 (fibulin 1): single-cell sequencing (PMID 28886382)
- Has1 (hyaluronan synthase 1): single-cell sequencing (PMID 28886382)
- Htra3 (HtrA serine peptidase 3): single-cell sequencing (PMID 28886382)
- Igfbp4 (insulin-like growth factor binding protein 4): single-cell sequencing (PMID 28886382)
- Il11ra3 (interleukin 11 receptor subunit alpha 3): single-cell sequencing (PMID 28886382)
- Ly6a (lymphocyte antigen 6 family member A): single-cell sequencing (PMID 28886382)
- Pi16 (peptidase inhibitor 16): single-cell sequencing (PMID 28886382)
- Rbp4 (retinol binding protein 4, plasma): single-cell sequencing (PMID 28886382)
- Serpinf1 (serine (or cysteine) peptidase inhibitor, clade F, member 1): single-cell sequencing (PMID 28886382)
- Smoc2 (SPARC related modular calcium binding 2): single-cell sequencing (PMID 28886382)

Cell type: Axin2+ cell, Lung
Cell Ontology: CL:0008019
Papers: Distinct Mesenchymal Lineages and Niches Promote Epithelial Self-Renewal and Myofibrogenesis in the Lung. Cell 2017 (PMID 28886382)
